Set: PMC10204300-12967 2023 4173 MOESM1 ESM.xlsx-m6A Regulator Regulated genes-IGF2BP3 Down Genes
Species: Homo sapiens
Database: Enrichr library Rummagene signatures
Study: PMC10204300
Set type: gene sets mined from supplementary tables of open-access papers
Resource: https://rummagene.com/

Labelled down (16):
- ANKRD33B (ankyrin repeat domain 33B)
- CCDC85B (coiled-coil domain containing 85B)
- CDH9 (cadherin 9)
- COL7A1 (collagen type VII alpha 1 chain)
- EXTL1 (exostosin like glycosyltransferase 1)
- GAS2L2 (growth arrest specific 2 like 2)
- GNAO1 (G protein subunit alpha o1)
- KIRREL3 (kirre like nephrin family adhesion molecule 3)
- OLAH (oleoyl-ACP hydrolase)
- PLIN4 (perilipin 4)
- RRAD (RRAD, Ras related glycolysis inhibitor and calcium channel regulator)
- SOX18 (SRY-box transcription factor 18)
- TOX2 (TOX high mobility group box family member 2)
- TRIM29 (tripartite motif containing 29)
- WNT9A (Wnt family member 9A)
- ZNF469 (zinc finger protein 469)
